Allan-Herndon-Dudley syndrome
Homo sapiens, Alliance of Genome Resources disease annotations

A syndrome that has material basis in mutation in the MCT8 gene on chromosome Xq13.

Identifier: DOID:0050631
Synonyms: AHDS; Allan-Herndon syndrome; MCT8 (SLC16A2)-specific thyroid hormone cell transporter deficiency; mental retardation and muscular atrophy; Monocarboxylate Transporter 8 (Mct8) Deficiency; Monocarboxylate transporter-8 deficiency
Parent terms: is a X-linked recessive disease; is a syndrome; is a muscular atrophy; is a Muscle Hypotonia; is a X-Linked Intellectual Developmental Disorders
Evidence codes: IAGP association of genotype and phenotype; IEA electronic annotation

Associated genes (1):
- SLC16A2 (solute carrier family 16 member 2): implicated, IAGP | implicated via orthology, IEA based on Slc16a2 (Mmu), slc16a2 (Dre)
